Organism: Mus musculus
Source: Gene Ontology annotations
Aspect: biological process
Evidence codes: IBA biological aspect of ancestor; IDA direct assay; IEA electronic annotation; IGI genetic interaction; IMP mutant phenotype; ISO sequence orthology; ISS sequence or structural similarity; NAS non-traceable author statement

Genes annotated directly (71):
- Bmal2 (basic helix-loop-helix ARNT like 2): involved in, IEA; ISO
- Cry1 (cryptochrome circadian regulator 1): involved in, IMP PMID:19299583; IGI with Cry1 PMID:22170608; IMP PMID:23133559; IMP PMID:23616524; 3 more
- Ppp1ca (protein phosphatase 1 catalytic subunit alpha): involved in, IDA PMID:21930935
- Prmt5 (protein arginine N-methyltransferase 5): involved in, IMP PMID:23133559
- Relb (Relb proto-oncogene, NFKB subunit): involved in, IMP PMID:22894897
- Sirt6 (sirtuin 6): involved in, IMP PMID:25083875
- Cavin3 (caveolae associated 3): involved in, IMP PMID:23079727
- Usp2 (ubiquitin specific peptidase 2): involved in, IMP PMID:23213472; IMP (has input Nherf4; occurs in mucosa of small intestine) PMID:26756164
- Ngfr (nerve growth factor receptor (TNFR superfamily, member 16)): involved in, IMP PMID:23785138
- Hdac2 (histone deacetylase 2): involved in, IDA PMID:15226430
- Egr1 (early growth response 1): involved in, IMP PMID:26471974; IMP PMID:29138967
- Zpbp2 (zona pellucida binding protein 2): acts upstream of or within, IMP (occurs in lung; has input Nr1d1) PMID:31560728; IMP (occurs in liver; has input Ormdl3) PMID:31560728; IMP (occurs in ileum; has input Nr1d1) PMID:31560728
- Hdac1 (histone deacetylase 1): involved in, IDA PMID:15226430
- Maged1 (MAGE family member D1): involved in, IMP PMID:20300063
- Ncoa2 (nuclear receptor coactivator 2): involved in, IMP PMID:24529706
- Hdac3 (histone deacetylase 3): acts upstream of or within, IGI with Ncor1 PMID:19037247 | involved in, IMP PMID:26776516
- Hnrnpu (heterogeneous nuclear ribonucleoprotein U): involved in, IDA PMID:18332112
- Kdm8 (lysine (K)-specific demethylase 8): involved in, IMP PMID:30500822
- Cartpt (CART prepropeptide): involved in, ISS; ISO; IEA
- Mc3r (melanocortin 3 receptor): involved in, IMP PMID:19036988
- Atf4 (activating transcription factor 4): involved in, IMP PMID:21768648
- Kmt2a (lysine (K)-specific methyltransferase 2A): involved in, IMP PMID:21113167
- Per2 (period circadian clock 2): involved in, IMP PMID:11395012; IMP PMID:19917250; IDA PMID:20159955; NAS PMID:20840750; 2 more
- Bmal1 (basic helix-loop-helix ARNT like 1): involved in, IMP PMID:19141540; IMP PMID:19299583; IMP PMID:20562852; IMP PMID:22611086; 7 more
- Nr1d1 (nuclear receptor subfamily 1, group D, member 1): involved in, IMP PMID:20159955
- Ppargc1a (peroxisome proliferative activated receptor, gamma, coactivator 1 alpha): involved in, IDA PMID:17476214
- Crem (cAMP responsive element modulator): involved in, IMP PMID:23443664
- Hnf1b (HNF1 homeobox B): involved in, ISO
- Rbm4b (RNA binding motif protein 4B): involved in, IDA PMID:17264215; IEA
- Rbm4 (RNA binding motif protein 4): acts upstream of or within, IMP PMID:17264215 | involved in, IEA
- Per1 (period circadian clock 1): involved in, IMP PMID:15888647; IDA PMID:20159955; ISS; IBA; 2 more
- Rora (RAR-related orphan receptor alpha): involved in, IDA PMID:22753030
- Rai1 (retinoic acid induced 1): involved in, IMP PMID:22578325; IBA; IEA; ISO
- Pasd1 (PAS domain containing repressor 1): involved in, IEA; IBA
- Mycbp2 (MYC binding protein 2, E3 ubiquitin protein ligase): involved in, IMP PMID:20534529; IEA; ISO
- Csnk1e (casein kinase 1, epsilon): involved in, IMP PMID:21930935
- Zfhx3 (zinc finger homeobox 3): involved in, IMP PMID:26232227
- Mybbp1a (MYB binding protein (P160) 1a): involved in, IDA PMID:19129230
- Bhlhe40 (basic helix-loop-helix family, member e40): involved in, IMP PMID:18411297; IMP PMID:30012868; IBA; IEA; 1 more
- Lgr4 (leucine-rich repeat-containing G protein-coupled receptor 4): involved in, IMP PMID:24353284
- Clock (clock circadian regulator): involved in, IMP PMID:14672706; IMP PMID:15147242; IMP PMID:18316400; IMP PMID:19141540; 9 more
- Npas2 (neuronal PAS domain protein 2): involved in, IMP PMID:18316400; IMP PMID:24048828; IMP PMID:29163035; IEA; 1 more
- Ppp1cb (protein phosphatase 1 catalytic subunit beta): involved in, IDA PMID:21930935; IBA
- Noct (nocturnin): involved in, IMP PMID:20685873
- Gfpt1 (glutamine fructose-6-phosphate transaminase 1): involved in, IMP PMID:23395176
- Rorc (RAR-related orphan receptor gamma): involved in, IMP PMID:22753030; IMP PMID:23723244
- Ciart (circadian associated repressor of transcription): involved in, IMP PMID:24385426; IMP PMID:24736997; IEA; IBA
- Drd3 (dopamine receptor D3): acts upstream of or within, IMP (has input Th) PMID:15878801
- Ogt (O-linked N-acetylglucosamine (GlcNAc) transferase (UDP-N-acetylglucosamine:polypeptide-N-acetylglucosaminyl transferase)): involved in, IMP PMID:23395176
- Pml (promyelocytic leukemia): involved in, IDA PMID:22274616
- Ahr (aryl-hydrocarbon receptor): involved in, IDA PMID:20106950
- Per3 (period circadian clock 3): involved in, IBA
- Huwe1 (HECT, UBA and WWE domain containing 1): involved in, IMP PMID:20534529; ISO
- Id2 (inhibitor of DNA binding 2): involved in, IMP PMID:19740747
- Nr0b2 (nuclear receptor subfamily 0, group B, member 2): involved in, IMP PMID:25212631; IMP PMID:30555544; IBA
- Cry2 (cryptochrome circadian regulator 2): involved in, IMP PMID:19299583; NAS PMID:20840750; IGI with Cry1 PMID:22170608; IMP PMID:23616524; 2 more
- Top1 (topoisomerase (DNA) I): involved in, ISS; IEA; ISO
- Kdm5a (lysine demethylase 5A): involved in, IMP PMID:21960634
- Bhlhe41 (basic helix-loop-helix family, member e41): involved in, IMP PMID:18411297; IBA
- Prkg2 (protein kinase, cGMP-dependent, type II): acts upstream of or within, IMP PMID:12725729
- Nampt (nicotinamide phosphoribosyltransferase): involved in, IMP PMID:19299583
- Drd2 (dopamine receptor D2): acts upstream of or within, IMP (has input Per1) PMID:16606840
- Ncor1 (nuclear receptor co-repressor 1): acts upstream of or within, IGI with Hdac3 PMID:19037247
- Sirt1 (sirtuin 1): involved in, IMP PMID:18662546; IMP PMID:19299583; IEA; ISO
- Nrip1 (nuclear receptor interacting protein 1): involved in, IMP PMID:21628546; IBA; IEA; ISO
- Csnk1d (casein kinase 1, delta): involved in, IMP PMID:19414593; IMP PMID:21930935
- Kdm2a (lysine (K)-specific demethylase 2A): involved in, ISS; ISO
- Mta1 (metastasis associated 1): involved in, IMP PMID:24089055
- Ppp1cc (protein phosphatase 1 catalytic subunit gamma): involved in, IDA PMID:21930935
- Nudt12 (nudix hydrolase 12): involved in, IMP PMID:31875550
- Ppara (peroxisome proliferator activated receptor alpha): involved in, IDA PMID:20159955

Complexes and other annotated entities (2):
- CLOCK-BMAL1 transcription complex: involved in, IMP PMID:22653727
- Cry2-Per2 complex: involved in, NAS PMID:20840750

GO term: circadian regulation of gene expression
Any process that modulates the frequency, rate or extent of gene expression such that an expression pattern recurs with a regularity of approximately 24 hours.
Identifier: GO:0032922
Parent terms: is a circadian rhythm; is a regulation of gene expression
